Organism: Homo sapiens
Source: Alliance of Genome Resources disease annotations
Evidence codes: IAGP association of genotype and phenotype

Associated genes (1):
- HLA-DQB1 (major histocompatibility complex, class II, DQ beta 1): implicated, IAGP PMID:16053028

Disease: small fiber neuropathy
A neuropathy that solely or predominantly affects small myelinated A-delta (Aδ) fibers and unmyelinated C fibers resulting in sensory changes, autonomic dysfunction, or both. Common symptoms include burning, sharp and/or deep pain, allodynia, hyperalgesia, thermal and pinprick hypoesthesia, dry mouth, dry eyes, constipation, bladder incontinence, orthostatic dizziness, sexual dysfunction, red or white skin discoloration, or trouble sweating.
Identifier: DOID:0070701
Synonyms: SFN; small fiber neuropathies; Small Fibre Neuropathies; Small Fibre Neuropathy; small nerve fiber neuropathy
Parent terms: is a neuropathy
